Kidney - Ascending Loop of Henle cells (cell type enriched in tissue)
Homo sapiens, Human Protein Atlas

Genes (72):
MYO3B, HELT, FAM222A, SIM2, PXDNL, EGFL6, COL4A6, ACOT11, FETUB, ELF5, TUBB2B, ADGRV1, CLCN5, F11, UMOD, ADAMTS17, MUC15, MAP3K15, HRG, GADL1, ACSL6, CLDN16, FRMPD2, SEMA6D, NTSR1,
MYH8, RBBP8NL, GP2, CYFIP2, SLC60A1, NRK, KCNJ1, SHCBP1, KCNJ3, MAPK4, GRM1, KCNJ10, DNASE1, KNG1, AVPR2, CHGB, CASR, SLC5A1, CLDN19, DUSP9, APELA, C4orf54, PADI2, TFAP2B, NDST3,
CEND1, CACNB2, PRDM16, ASPNAT, TMPRSS12, ESRRB, TMEM72, NHLRC4, HS6ST2, ADGRF3, UNCX, NEU4, KCNJ13, CRB1, PRSS35, SLC12A1, FAM217A, WNK4, DUSP26, PROM2, LYPD6, PROX1
